Organism: Xenopus laevis
Source: Alliance of Genome Resources disease annotations
Evidence codes: IEA electronic annotation

Associated genes (50):
- hadha.L (hydroxyacyl-CoA dehydrogenase trifunctional multienzyme complex subunit alpha L homeolog): implicated via orthology, IEA based on HADHA (Hsa)
- mthfr.L (methylenetetrahydrofolate reductase (NAD(P)H) L homeolog): implicated via orthology, IEA based on MTHFR (Hsa)
- ggt1.L (gamma-glutamyltransferase 1 L homeolog): marker via orthology, IEA based on GGT1 (Hsa)
- htr2b.S (5-hydroxytryptamine (serotonin) receptor 2B, G protein-coupled S homeolog): implicated via orthology, IEA based on HTR2B (Hsa)
- ins.S (insulin S homeolog): marker via orthology, IEA based on INS (Hsa)
- alpl.L (alkaline phosphatase, liver/bone/kidney L homeolog): marker via orthology, IEA based on ALPL (Hsa)
- alpl.S (alkaline phosphatase, liver/bone/kidney S homeolog): marker via orthology, IEA based on ALPL (Hsa)
- htr2b.L (5-hydroxytryptamine (serotonin) receptor 2B, G protein-coupled L homeolog): implicated via orthology, IEA based on HTR2B (Hsa)
- mttp.L (microsomal triglyceride transfer protein, gene 1 L homeolog): marker via orthology, IEA based on MTTP (Hsa)
- ppara.S (peroxisome proliferator activated receptor alpha S homeolog): marker via orthology, IEA based on PPARA (Hsa)
- htr2a.L (5-hydroxytryptamine (serotonin) receptor 2A, G protein-coupled L homeolog): implicated via orthology, IEA based on HTR2A (Hsa)
- gpt.S (glutamic-pyruvate transaminase (alanine aminotransferase) S homeolog): marker via orthology, IEA based on GPT (Hsa)
- adrb2.S (adrenoceptor beta 2 S homeolog): implicated via orthology, IEA based on ADRB2 (Hsa)
- gpt.L (glutamic-pyruvate transaminase (alanine aminotransferase) L homeolog): marker via orthology, IEA based on GPT (Hsa)
- htr2a.S (5-hydroxytryptamine (serotonin) receptor 2A, G protein-coupled S homeolog): implicated via orthology, IEA based on HTR2A (Hsa)
- il1b.S (interleukin 1 beta S homeolog): marker via orthology, IEA based on IL1B (Hsa)
- pten.L (phosphatase and tensin homolog L homeolog): marker via orthology, IEA based on PTEN (Hsa)
- ppara.L (peroxisome proliferator activated receptor alpha L homeolog): marker via orthology, IEA based on PPARA (Hsa)
- hadha.S (hydroxyacyl-CoA dehydrogenase trifunctional multienzyme complex subunit alpha S homeolog): implicated via orthology, IEA based on HADHA (Hsa)
- pycard.L (PYD and CARD domain containing L homeolog): marker via orthology, IEA based on PYCARD (Hsa)
- adipoq.S (adiponectin, C1Q and collagen domain containing S homeolog): marker via orthology, IEA based on ADIPOQ (Hsa)
- adipoq.L (adiponectin, C1Q and collagen domain containing L homeolog): marker via orthology, IEA based on ADIPOQ (Hsa)
- cxcl10.S (C-X-C motif chemokine ligand 10 S homeolog): marker via orthology, IEA based on CXCL10 (Hsa)
- fgfr1.L (fibroblast growth factor receptor 1 L homeolog): marker via orthology, IEA based on FGFR1 (Hsa)
- lep.L (leptin L homeolog): marker via orthology, IEA based on LEP (Hsa)
- ccl5.S (chemokine (C-C motif) ligand 5 S homeolog): marker via orthology, IEA based on CCL5 (Hsa)
- cxcl10.L (C-X-C motif chemokine ligand 10 L homeolog): marker via orthology, IEA based on CXCL10 (Hsa)
- adrb2.L (adrenoceptor beta 2 L homeolog): implicated via orthology, IEA based on ADRB2 (Hsa)
- pten.S (phosphatase and tensin homolog S homeolog): marker via orthology, IEA based on PTEN (Hsa)
- pdgfc.L (platelet derived growth factor C L homeolog): implicated via orthology, IEA based on PDGFC (Hsa)
- cyp2k4.4.L (cytochrome P450 family 2 subfamily k member 4 gene 4 L homeolog): implicated via orthology, IEA based on CYP2E1 (Hsa)
- cpe.L (carboxypeptidase E L homeolog): marker via orthology, IEA based on CPE (Hsa)
- il1b.L (interleukin 1 beta L homeolog): marker via orthology, IEA based on IL1B (Hsa)
- pdgfc.S (platelet derived growth factor C S homeolog): implicated via orthology, IEA based on PDGFC (Hsa)
- cpe.S (carboxypeptidase E S homeolog): marker via orthology, IEA based on CPE (Hsa)
- lep.S (leptin S homeolog): marker via orthology, IEA based on LEP (Hsa)
- pnpla3.L (patatin like phospholipase domain containing 3 L homeolog): implicated via orthology, IEA based on PNPLA3 (Hsa)
- mthfr.S (methylenetetrahydrofolate reductase (NAD(P)H) S homeolog): implicated via orthology, IEA based on MTHFR (Hsa)
- vdr.S (vitamin D receptor S homeolog): implicated via orthology, IEA based on VDR (Hsa)
- ccl5.L (chemokine (C-C motif) ligand 5 L homeolog): marker via orthology, IEA based on CCL5 (Hsa)
- pycard.S (PYD and CARD domain containing S homeolog): marker via orthology, IEA based on PYCARD (Hsa)
- mttp.2.S (microsomal triglyceride transfer protein, gene 2 S homeolog): marker via orthology, IEA based on MTTP (Hsa)
- prkcd.S (protein kinase C delta S homeolog): implicated via orthology, IEA based on PRKCD (Hsa)
- ggt1.S (gamma-glutamyltransferase 1 S homeolog): marker via orthology, IEA based on GGT1 (Hsa)
- pnpla3.S (patatin like phospholipase domain containing 3 S homeolog): implicated via orthology, IEA based on PNPLA3 (Hsa)
- prkcd.L (protein kinase C delta L homeolog): implicated via orthology, IEA based on PRKCD (Hsa)
- ins.L (insulin L homeolog): marker via orthology, IEA based on INS (Hsa)
- vdr.L (vitamin D receptor L homeolog): implicated via orthology, IEA based on VDR (Hsa)
- mttp.S (microsomal triglyceride transfer protein, gene 1 S homeolog): marker via orthology, IEA based on MTTP (Hsa)
- fgfr1.S (fibroblast growth factor receptor 1 S homeolog): marker via orthology, IEA based on FGFR1 (Hsa)

Further genes annotated to more specific terms (76):
abcc2.L, acer3.L, acer3.S, adipor2.L, adipor2.S, adra2a.L, adra2a.S, akt1.L, akt1.S, aldh2.L, apoa1.L, apoa1.S, arrb2.L, arrb2.S, ccr2.L, ccr2.S, cldn1.L, cldn1.S, cyp7a1.L, cyp7a1.S, dgat2.L, dgat2.S, foxo1.L, foxo1.S, gpt2.L,
gpt2.S, hamp.L, hamp.S, il10.L, il10.S, il18.L, il18.S, il6.L, il6.S, irf5.L, irf5.S, krt18.3.L, krt18.3.S, krt18.L, krt18.S, ldlr.L, ldlr.S, lepr.L, lepr.S, ngf.L, ngf.S, nr1h4.L, nr1h4.S, nts.L, nts.S,
pla2g7.L, ppargc1a.L, ppargc1a.S, ripk3l.2.L, samm50.L, samm50.S, serpine1.L, serpine1.S, serpinf1.L, sirt1.L, sirt1.S, smad10.L, smad10.S, smad4.L, smad4.S, sod2.L, sod2.S, srebf1.L, srebf1.S, tg.L, tlr9.L, tnf.L, tnf.S, ucp2.L, ucp2.S,
vwf.L

Disease: steatotic liver disease
A lipid storage disease characterized by the accumulation of large vacuoles of triglyceride fat in at least 5% of hepatocytes.
Identifier: DOID:9452
Synonyms: fatty change of liver; fatty liver; fatty liver disease; hepatic lipidosis; hepatic steatosis; hepatosteatosis
Parent terms: is a liver disease; is a lipid storage disease
Child terms with annotated genes: metabolic dysfunction and alcohol associated liver disease (13); metabolic dysfunction-associated steatotic liver disease (97)
